Organism: Rattus norvegicus
Source: miEAA, GO Annotations indirect mature

microRNAs (5):
rno-miR-34a-3p, rno-miR-128-3p, rno-miR-34a-5p, rno-miR-193b-3p, rno-miR-200a-3p

microRNA set: somatic stem cell division (GO:0048103)
